Organism: Mus musculus
Source: MSigDB 2026.2.Mm, GO molecular function

Members (21):
Akr1b10, Akr1b8, Akr1c21, Cbr3, Cbr4, Cryz, Cybb, Decr1, Dhfr, Duox1, Dus2, Grhpr, Hmgcr, Kcnab1, Kdsr, Lbr, Mtrr, Ndor1, Nos1, Qdpr, Srd5a1

Gene set: GOMF_NADPH_BINDING
NADPH binding
Exact source: GO:0070402
